Organism: Mus musculus
Source: Mouse Genome Informatics, Mammalian Phenotype annotations of single-gene genotypes

Genes whose perturbation gives this phenotype (18):
- Adgra2 (adhesion G protein-coupled receptor A2): Adgra2<tm1.2Bstc>/Adgra2<tm1.2Bstc> PMID:21421844
- C1galt1 (core 1 synthase, glycoprotein-N-acetylgalactosamine 3-beta-galactosyltransferase, 1): C1galt1<tm1Rpmc>/C1galt1<tm1Rpmc> PMID:14745002
- C1galt1c1 (C1GALT1-specific chaperone 1): C1galt1c1<tm1.2Rdcu>/Y PMID:20439703
- Cbfb (core binding factor beta): Cbfb<tm1Tok>/Cbfb<tm1Tok> PMID:8901586; Cbfb<tm1Tno>/Cbfb<tm1Tno> PMID:9159135; Cbfb<tm1Spe>/Cbfb<tm1Spe> PMID:8929538; 1 more
- Clec1b (C-type lectin domain family 1, member b): Clec1b<tm1.2Arte>/Clec1b<tm1.2Arte> PMID:22186994
- Col1a1 (collagen, type I, alpha 1): Col1a1<m1Btlr>/Col1a1<m1Btlr>
- Fbln1 (fibulin 1): Fbln1<Gt(XST011)Byg>/Fbln1<Gt(XST011)Byg> PMID:18538758
- Fli1 (Fli1 proto-oncogene, ETS transcription factor): Fli1<tm1Dkw>/Fli1<tm1Dkw> PMID:10891501
- Foxc2 (forkhead box C2): Foxc2<tm1Blh>/Foxc2<tm1Blh> PMID:9106663
- Fut8 (fucosyltransferase 8): Fut8<em1(IMPC)Wtsi>/Fut8<em1(IMPC)Wtsi>
- Gne (glucosamine (UDP-N-acetyl)-2-epimerase/N-acetylmannosamine kinase): Gne<em1Lx>/Gne<em1Lx> PMID:38237079
- Parl (presenilin associated, rhomboid-like): Parl<tm1.1Bdes>/Parl<tm1.1Bdes> PMID:30578322
- Psen1 (presenilin 1): Psen1<tm1Pcw>/Psen1<tm1Pcw> PMID:9153393; Psen1<tm2Psgh>/Psen1<tm2Psgh> PMID:11804702
- Rala (Ras like proto-oncogene A): Rala<tm1a(EUCOMM)Wtsi>/Rala<tm1a(EUCOMM)Wtsi>
- Runx1 (runt related transcription factor 1): Runx1<tm1Yg>/Runx1<tm2Spe> PMID:17626615
- Suco (SUN domain containing ossification factor): Suco<Gt(KST050)Byg>/Suco<Gt(KST050)Byg> PMID:20440000
- Syk (spleen tyrosine kinase): Syk<tm1Tyb>/Syk<tm1Tyb> PMID:22186994
- Tfpi (tissue factor pathway inhibitor): Tfpi<tm1Gjb>/Tfpi<tm1Gjb> PMID:9819035

Phenotype: spinal hemorrhage
bleeding into the spine
Identifier: MP:0006054
Synonyms: spinal bleeding; spinal cord haemorrhage; spinal cord hemorrhage; spinal haemorrhage
Parent terms: is a internal hemorrhage; is a abnormal nervous system physiology
